Organism: Danio rerio
Source: FishEnrichr library GO Biological Process GeneRIF
Set type: genes linked to the term through PubMed papers that mention both

Genes (12):
- tbx16l (T-box transcription factor 16, like)
- pou5f3 (POU domain, class 5, transcription factor 3)
- tm4sf5 (transmembrane 4 L six family member 5)
- ripply1 (ripply transcriptional repressor 1)
- mespba (mesoderm posterior ba)
- crebbp
- mymk (myomaker, myoblast fusion factor)
- myo18ab (myosin XVIIIA b)
- meox1 (mesenchyme homeobox 1)
- myo18aa (myosin XVIIIAa)
- mmp11a (matrix metallopeptidase 11a)
- mmp11b (matrix metallopeptidase 11b)

Gene list: myotome development (GO:0061055)
